Organism: Danio rerio
Source: Alliance of Genome Resources disease annotations
Evidence codes: IEA electronic annotation

Associated genes (2):
- opn1lw2 (opsin 1 (cone pigments), long-wave-sensitive, 2): implicated via orthology, IEA based on OPN1MW (Hsa)
- opn1lw1 (opsin 1 (cone pigments), long-wave-sensitive, 1): implicated via orthology, IEA based on OPN1MW (Hsa)

Disease: red-green color blindness
Identifier: DOID:13909
Synonyms: CBD; DCB; deutan colorblindness; deutan defect; DEUTERANOMALY; deuteranopia
Parent terms: is a color blindness
